Set: Neutrophil Degranulation via FPR1/IL8
Species: Homo sapiens
Database: Enrichr library Elsevier Pathway Collection
Set type: genes taking part in a curated pathway
Resource: http://www.transgene.ru/disease-pathways/

Genes (64):
ACTN1 BAIAP2 BCAR1 BTK C3 CD34 CDC42 CR1 CTSG CXCL12 CXCL8 CXCR2 CXCR4 CYBA CYBB ELANE FCGR2A FPR1 GNAI1 ICAM1 ICAM2 IQGAP1 ITGA9 ITGAL ITGAM
ITGB1 ITGB2 ITGB3 ITPR1 MADCAM1 MAP2K1 MAP2K2 MAPK1 MAPK3 MME MMP9 MPO NCF1 NCF2 NCF4 NFKBIA PDPK1 PLCB1 PLCG1 PRKCA PRKCB PRKCD PRKCZ PRTN3 PTK2
PXN RAC1 RAF1 SELE SELL SELP SELPLG SYK TLN1 TNS1 VAV1 VCAM1 VCL WASF2
